Gene set: MP_INCREASED_CERAMIDE_LEVEL
Species: Mus musculus
Database: MSigDB 2026.2.Mm, Mammalian Phenotype Ontology
Description: increased concentrations of ceramide
Exact source: MP:0020582

Members (8):
Bbs2, Npc1, Slc25a48, Ces2a, Ormdl3, Asah1, Creld2, Nipal4
